# PD182955

Organism: Homo sapiens
Source: Probes & Drugs

Targets (11):
- HDAC2 (histone deacetylase 2): biochemical pActivity 6.43; cellular pActivity 6.43
- HDAC10 (histone deacetylase 10): biochemical pActivity 5.91
- HDAC9 (histone deacetylase 9): biochemical pActivity 6.43; cellular pActivity 6.43
- HDAC7 (histone deacetylase 7): biochemical pActivity 6.43; cellular pActivity 6.43
- HDAC3 (histone deacetylase 3): biochemical pActivity 6.14
- HDAC6 (histone deacetylase 6): biochemical pActivity 7.17
- HDAC4 (histone deacetylase 4): biochemical pActivity 6.43; cellular pActivity 6.43
- HDAC5 (histone deacetylase 5): biochemical pActivity 6.43; cellular pActivity 6.43
- HDAC1 (histone deacetylase 1): biochemical pActivity 6.1
- HDAC8 (histone deacetylase 8): biochemical pActivity 6.43; cellular pActivity 6.43
- HDAC11 (histone deacetylase 11): biochemical pActivity 6.43; cellular pActivity 6.43
